Organism: Homo sapiens
Source: Harmonizome dataset GO Biological Process Annotations 2023
Set type: biological process
Association: gene-biological process associations from curated gene annotations
Measurement: association by literature curation

Genes (32):
ADGRB3 CAPRIN1 CAPRIN2 CDKL3 CDKL5 CHRNA3 CHRNB2 CUL7 CUX1 CUX2 DPYSL5 FBXW8 GORASP1 GSK3B HECW1 HECW2 IL1RAPL1 KNDC1 LZTS1 NEDD4 NEDD4L NSMF OBSL1 PTPRD RAP2A
RAPGEF2 SARM1 SDC2 SEMA4D SS18L1 TNIK YWHAH

Gene set: regulation of dendrite morphogenesis
Any process that modulates the frequency, rate or extent of dendrite morphogenesis. (Gene Ontology, GO_0048814)
Link: http://amigo.geneontology.org/amigo/term/GO_0048814
